# adrenal gland (part 1 of 2)

Organism: Homo sapiens
Source: Harmonizome dataset HPA Tissue Protein Expression Profiles
Set type: tissue
Association: protein-tissue associations by differential expression of protein across tissues
Measurement: protein expression by immunohistochemistry

Either of a pair of complex endocrine organs near the anterior medial border of the kidney consisting of a mesodermal cortex that produces glucocorticoid, mineralocorticoid, and androgenic hormones and an ectodermal medulla that produces epinephrine and norepinephrine. (BRENDA Tissue and Enzyme Source Ontology, BTO_0000047)

High expression (3412):
ADCY2, DAOA, BCL2L12, LOC102725415, PHF3, DNAJC12, ZSCAN9, WFIKKN1, NPAS2, NECAP1, PLSCR4, MCM9, HEATR1, MALL, IFT140, SWT1, CENPP, BAZ2A, GPX7, SHFL, NIPSNAP3A, PHLDA3, ALPL, REEP4, MAST2,
CCDC85C, PRKAR1B, PPIP5K1, DCAF7, PROZ, ELMOD1, SNX3, IGFBP3, NPR2, PRLH, RDX, GLRA4, OR8D1, HPS5, SQLE, VIRMA, HOXC10, TBC1D25, SPATA6, CNTNAP1, XAGE1B, FAM229A, PKHD1, CERS3, MAPK15,
PHLDB1, CD101, VSIG8, NIPSNAP3B, NRP1, NMUR1, DNAJB4, CACNA1B, FAM219A, AVPR1B, CFAP221, POU2AF2, CCDC73, SSBP1, MXRA7, NKX2-8, ADAT3, CASKIN1, ADAM15, ZNF764, ZNF747, NR2C2AP, KCNA4, MDGA1, HSD17B6,
DHRSX, NKAPD1, GDF5, RHOH, LRP5L, HPDL, KIAA1614, PRKAR2B, ENDOG, KIF15, SHKBP1, ECHDC1, CLHC1, TBC1D8B, TTC9B, TM2D2, PRKAR1A, RUBCNL, SENP3, NPHP1, STOX1, GMPR, UBOX5, EXOC8, AGAP3,
NUDT22, CNNM1, GNS, TCTN1, TNK1, APOE, RAB32, SLC29A3, PLBD2, PPP1R35, DOCK3, C3orf18, EXOC6B, KLF17, C14orf119, KCND2, MMP11, RAP1GDS1, PIERCE2, FDFT1, LSM7, RFNG, NTMT2, NTF3, TMEM50B,
GEN1, VPS50, RNF6, C6orf62, MICAL2, GARIN5B, ZNF226, AAMDC, KIF9, ABL1, ANKEF1, PDE9A, METTL17, SAT2, SPATA45, ERI2, KDM6B, GNAT2, CD300LD-AS1, RPS21, ADORA3, STK32C, DIS3L, PSMC4, MSH6,
C14orf180, CUTA, IPO13, SCN4A, AFG2B, FZR1, RBL1, SLC25A24, NCR3LG1, MAPK14, MUTYH, RNF138, TDRD10, FBXL8, CYP26B1, CTF1, NT5C3B, ATG101, CHST12, ZNF598, ABCC8, GNA12, TRIM66, RHPN1, ZNF805,
SCO1, SPRY1, LOC101929849, SLC25A32, TMEM115, ZDHHC15, DGKD, SYNC, GK5, STKLD1, LINC00254, ENTREP1, NMU, MEX3C, LIPE, MAP2K4, USP15, TRPV4, VWA1, CARD14, MPI, MMACHC, NCAPD3, SLCO5A1, BMP6,
PHACTR1, DTD2, KRTAP27-1, ACD, TMEM160, DBT, HYCC2, KCNJ5, DHX30, NDOR1, SOCS5, BACE1, DNAJA2, RIPK4, CREB3L4, ENOPH1, BRCA2, FGFR1, DRC5, ZNF746, ANKLE1, SLC14A2, PIGY, C2CD2, ACSBG1,
DGKG, DENND5B, ENTREP2, GEMIN6, ACSM5, ADAMDEC1, ATE1, NSG1, ZNF354A, CERS5, NECAP2, BORCS6, ANAPC15, PHF13, IER3IP1, SLC26A2, ZGRF1, CCR10, SNAI3, MTBP, PNMT, CYP21A2, FAM163A, ACSL4, FBXO24,
SLC12A4, NAP1L2, PARP4, SPPL2A, RPS3A, SGTA, ACP7, LRRC8A, KCNC4, NUBP2, POLR2C, RNF24, TTC23L, MTF1, ZNF613, ACTB, NUAK1, FSBP, FGR, KCNIP3, CACNB4, DLX5, GLI1, PLEKHA5, TBCE,
RERE, ANAPC11, LRP4, WDFY1, STAT5B, IAH1, ZNF704, FUNDC2, ARMCX2, CBX7, TRIM8, N4BP3, TPCN1, NAXD, KLHL3, TRAPPC6B, FXYD2, LRRC56, ELMO3, IGDCC3, NR1H4, STRIP1, CLEC16A, GNRH2, ZNF419,
BMPR2, CD55, CTIF, DNPH1, SNX14, MTX2, COX15, ANXA7, SBNO2, DOP1B, ARL8B, COA5, GATAD1, PDF, UBAP2, CENPL, GLIS3, PLEKHM3, LILRB4, AEBP2, LRMDA, SLC38A12, MXRA8, MACF1, PROS1,
SIGLEC9, RAPGEF4, NLGN1, RUSC1, RBM46, CCN3, HGFAC, WDR70, DLK1, CYP11B2, CYP11B1, DLEC1, ZNF711, FRRS1L, HSD3B7, LMTK1, SIRT5, ME1, SLC39A6, B4GALT6, STAR, FAM171A2, XYLT1, ZBED10P, PSMD14,
BMERB1, PSMC1, PRICKLE4, ZNF160, FRY, CYB5D1, SERPINB12, ROBO2, MARK4, MTERF3, SPATA21, UTP23, ST8SIA4, GNAI1, NBR1, C12orf43, ZMYM4, DSC1, SPSB1, MIX23, SERPINB10, PM20D1, KDM5D, DHCR24, IFIT1,
ZBED8, PRMT1, MFAP3, TOP6BL, ANKRD50, TREX2, VSIG10L, COXFA4, GYPC, COXFA4L2, COQ5, CYP4Z1, SLC34A3, GABPB2, ACP1, WDR26, HDHD2, DLEU7, CCNY, COX14, SCPEP1, MERTK, MIOS, WDFY3, TIMM22,
TPX2, ZBTB8B, TMEM129, FDX1, DSG4, PDE7B, JAZF1, PBX3, FLVCR1, TMEM219, TNFRSF11B, PRCP, ZNF329, NHS, RGN, GSTM1, SLC10A1, SAMD7, PPFIBP1, WFDC11, SH3RF2, GSTA4, RNF208, CACNA1D, MCOLN3,
MYRF, MLYCD, PERP, HEATR5A, PEG10, BLTP2, GOLGA6C, GOLGA6B, C4A, INHA, ABCB11, LMOD1, COMMD1, METTL23, CTRC, CYP17A1, RCAN2, ALAD, PTRH1, MYT1, LINC02898, PMEL, EPHX1, ARPP19, HSD3B1,
HSD3B2, IFT88, G3BP1, CHP1, VWA3B, LDLR, SUFU, TMEM39A, MCPH1, DIMT1, ZNF75A, P3H4, MIMS2, NXPE2, CTH, EID1, DRC3, NLRP1, GDPD2, HSD17B2, ACOX1, ADGRG5, SPOP, SCML1, CDH10,
TSPAN14, C8orf44, CFL2, GFUS, TERF2IP, CCSER1, RALGAPA1, LOC100509457, MAFB, SULT2A1, VCY, PRXL2C, ZNF862, MOB4, RAP1A, HAUS7, DDX27, CFAP70, LAMC2, CCDC136, HSD17B11, KERA, LOC100506713, LGR4, TBX22,
SLC35D3, POLI, SIDT2, TEK, USP12, ECT2L, USP46, HEBP2, SH2B2, ZNF582, DPP7, PRR16, NAA30, TEN1, CASK, RNASE6, NFAM1, DNHD1, BOLA3, MFSD8, CCDC112, METTL22, CCNB3, CFAP52, ABCD4,
TPH1, SMC3, ZNF234, CALML6, SLC37A4, TRMT112, SLC29A1, JUND, AADAT, WHR1, PLXNA2, AGO3, HSD17B7, NPL, ZBTB6, TESPA1, SLURP1, DACT3, CUL4B, PCDHB6, CIMIP6, AGRN, DIAPH3, SLC16A2, TSHR,
PI4K2A, ADAM22, RAB3A, GARIN1A, VWCE, TRAPPC6A, BCO2, LINGO4, ST3GAL6, RFX7, ADCY6, RNASE10, HADHA, ZNF124, PSMG2, RPL34, OCEL1, BPTF, CDC6, PLEKHG4, CES4A, TEX35, LOC102725475, FEZ2, ANXA6,
SLC12A6, MIB2, BTNL8, OPTC, APOA2, IDI1, SMOC2, KPNA1, AVEN, C11orf65, ABCB1, GPR137B, ADM2, MCEE, GLIPR1L1, TEX264, COMMD6, C5orf24, TRAPPC14, LSM1, DYDC1, UBL4A, THEMIS2, MON1A, NOL3,
SCO2, HINT3, IMPA1, RUSF1, RTL6, NTMT1, NPVF, XPO6, GDF3, XKR9, TXNRD2, ACAP3, RIDA, TRMO, ZMAT1, CCDC93, UFSP2, RILP, MMGT1, ALG11, B4GALT7, KBTBD8, PPHLN1, CTSO, TK2,
ATF2, PRRG3, VPS33A, TMEM38B, TM7SF2, SAR1B, F2, LRRC19, CCDC63, TMEM63C, FBXL16, ZNF878, SYTL5, HHLA2, URGCP, NEK4, TLCD1, TPD52L1, CA5B, HMGCLL1, GBP4, SORCS3, SULT1C4, MGST1, TMEM225,
ORAI2, SLC61A1, BRINP1, CDIPT, POLG2, SRRM5, RFC1, BEND5, GP9, SLIRP-OT1, LFNG, CD74, DAP, MIEF2, ZFP82, SPOCK2, DENND4B, RBM18, PRKCA, TMEFF1, RPGRIP1, PGLYRP3, WDR5B, KLK15, USP11,
RPP14, ANKRD13C, RSAD1, CCDC88B, WDR47, PTER, TECR, CHMP1A, SMIM20, SLC13A3, EXOC6, FAM110A, COA7, DUSP11, OSGIN2, RPTOR, PLEKHG7, GUK1, DDX60L, ZBTB11, TRIM65, IL17RB, STXBP6, NAA35, PDE12,
SEMA3A, CCDC127, APOLD1, TAF1A, ARMC8, GPBP1L1, CLPX, ANKRD28, SCYL2, SLC2A9, RECQL4, PLA1A, DTWD2, ATP6AP1L, TICAM1, MPG, VPS26B, VNN1, OOSP1, GOLGA3, RNMT, MMP3, KBTBD13, RANBP9, CIB1,
DCTN5, ENY2, EIF1AD, MAPKAP1, ZNF606, EARS2, CYP11A1, FAABTP, CAMKV, INTS2, AMELX, AMELY, ARHGEF4, MSL1, PRELID2, SLC47A1, ZNF175, ANKRD37, KHDC1, USP13, GPCPD1, SUOX, VPS53, PKIB, AGAP2,
TDRD1, IL17REL, RSPH3, BTBD19, SLC26A9, FDX2, LSM11, ZDHHC4, PPP1R37, ZNF678, S1PR1, ARHGEF18, NIPBL, TBC1D14, ATP2B4, NUTM1, CLEC4D, OXR1, CSGALNACT2, TMEM128, ELMOD2, BST2, APCS, NPM2, PPP2R1A,
ART3, SUCNR1, PDZD8, SLFN13, SLC35E4, PHLDB2, ITM2B, ELL3, NOX4, NPC1, CFAP53, GGA2, JMJD7, PLA2G4B, JMJD7-PLA2G4B, SGSH, MRPL18, HMGN3, C9orf163, SREBF1, CXCL5, DGAT1, ISM1, FBXO42, ZCCHC12,
ZNF426, PANX2, CENPH, HTR5A-AS1, HAUS5, FEZ1, LAMTOR3, CCNG2, TIMP4, ZNF565, LRIT2, TLE2, DUSP9, APOM, C22orf42, PXDNL, TMED1, FNDC3A, TBX5, TTN, PGM1, RTN2, PTEN, PNMA6A, ZC3H12A,
CCDC25, ARL6IP6, PHLPP1, PRM3, ABCA8, BCKDHB, GDAP2, AOX1, HSD11B1, ZP3, CARHSP1, COIL, ZNF652, FAXDC2, IPCEF1, EXOC1, LSM8, APOL2, DTD1, WDR6, RAPGEF6, ENTHD1, GUSB, ZNF140, CCNP,
NDRG2, ANO9, STC2, PCDHGB3, HDHD3, ACSL1, TRAPPC2L, ZZEF1, URAD, DPH6, SGMS2, RUFY1, GSTM5, MYO7A, HLTF, C7, SRGAP1, UBE3C, KCNH2, BCAR3, HECW2, SH3BP5, IST1, LECT2, SLC50A1,
GLA, CALHM6, ATPAF2, NAP1L3, PLPPR3, GOLGA1, KCTD9, SMPDL3B, C2orf15, DNAJB1, RNASEK, RIPPLY3, NT5DC1, VAT1L, VSIR, C21orf58, CYP2W1, CPNE6, ARHGAP9, MIMS1, GBP6, EMC4, RALGDS, ZFP64, MAGEE1,
PTGFRN, UNC5D, TSEN34, VTN, CDK19, MID2, NUDC, HIBCH, TNFRSF17, DUSP13B, FGF17, ISL1, PEBP1, MAGED4B, EFCC1, SOAT2, GCNA, CABP4, ZNF546, ZNF875, VWA7, MTCL2, CUTC, TFE3, ADNP2,
ABLIM3, SAMTOR, NAPRT, ZNF391, CYREN, HAS1, BORCS5, CCN2, NEK1, ST13, S100PBP, PRRT4, RNF182, BAALC, PAF1, ZNF385D, SHROOM4, PANK1, PANK3, CPNE2, GINS4, SDF4, BBLN, ATF7IP2, SNAPIN,
LINC01164, TRIAP1, PIN4, ANK2, HSFX2, PCOLCE, ARL16, SHISA5, SLC2A8, CALU, MROH9, XPO5, UBE2U, HEXA, RANBP10, FASN, ETFDH, ALDH4A1, RERGL, KIAA0319L, VKORC1, PP2D1, STK25, EXO5, LAPTM5,
PREX1, TIMM13, DZIP1, LYVE1, SEMA4B, CDH5, GRPEL2, AMFR, GCNT1, NRBP2, F11R, FANCI, MRC2, TAFA3, SIGIRR, PAPOLB, RMDN2, SPIB, RPS5, ANKRD9, AAAS, ZNF644, FCN3, RABGGTB, RNF128,
OIP5, SCLT1, VPS37B, NTM, RTBDN, BRINP3, GSDMB, AHCTF1, RRP15, EMC1, SLC25A11, LY6G6F, MLC1, BMP8A, LOC401589, B3GALT2, OTOGL, AZI2, CHST3, F2RL1, LINC02694, ARHGDIG, SPP1, UPK3B, RNF103,
PCDH7, RFC2, EEIG2, TPRA1, AZIN1, HYAL4, LOC102723962, TTC3, CATSPERD, CENATAC, TMEM151A, CCDC170, DOCK9, CPNE8, FDXR, LOC100996342, PLEKHS1, CPT1A, PKD2, PTP4A1, PTP4A3, NAA25, LOC728763, SPATA31J1, RBP1,
ACOT9, HINFP, SNCG, GABARAPL1, PLEKHN1, ATP8B2, PPP3CA, ARID5B, NQO2, PLEKHO2, ZNF672, UBE2O, C11ORF48, GASK1B, EGR1, EPHX3, SLC9A6, TAPT1, ADCYAP1R1, FCHO2, RPS6KC1, B3GALNT2, FREM3, ZMAT2, ZNF566,
GLMN, TMEM40, HABP4, NME7, DENND1A, LTK, SLC2A11, CMTR1, PRKACG, AHCY, RAB33A, NTF4, PPCDC, DEFB124, ZNF436-AS1, BCKDK, GTF2A1, SLC7A10, PACC1, XKR7, LRRC4B, PCSK6, EIF4EBP3, FNDC7, TDO2,
SLC39A4, F7, PIGO, NR1D1, PACSIN3, IRF2, ZFP69, ETFA, PPOX, USP16, DHRS12, WDR45B, YBEY, KLKB1, HSPB6, TAF9B, DDX54, EMP1, MRGPRF, ZFYVE26, PKN3, NUP62CL, NKAIN4, NXNL2, OR5T3,
MAPKAPK5, SPG21, BNIP3, MKKS, CDC23, MTTP, CRYGS, CYP4V2, CP, NALF1, ZNF385A, PARP10, TM4SF1, BRS3, POC1A, MS4A2, HSF5, ADRA1D, GTF3A, CPT2, ZNF285, TPGS2, KLHL1, TMEM100, C5,
FILIP1L, TBC1D22A, ADA2, VPS37D, MYORG, DPM3, KLHL35, FOXN2, CCDC18, DIP2C, RAB15, C1QTNF8, ATG3, DDX59, TBC1D20, OR6B1, TEDC2, PLEKHG6, NDUFAF8, SRD5A1, NRSN1, TMEM178B, MBTD1, RALYL, ZNF821,
SLC5A3, EVA1A, DFFB, BTBD7, FUCA2, GRIPAP1, FADD, CYP4X1, SLC26A11, ELL2, TREML2, OSGEPL1, ENTPD2, SLC31A2, SCARA5, WNT9A, PATE4, ACADSB, PCMTD1, GJA1, ZBTB16, C10orf95, CENPM, ZNRF3, OCSTAMP,
LOC651959, FRG2B, FRG2, DDX28, SHLD2, ASPH, WEE2, NISCH, ZNF784, PMPCB, ZNF462, SCG5, QPRT, KCNQ1, CRHR2, SCARB1, NIPAL1, ECE2, ZNF444, LY6G6C, TSPAN7, BLOC1S1, DYNLT5, NDFIP1, ZNF213,
CEP63, SMIM2, MOK, AP4B1, EDIL3, LINC02908, LDAH, SESN3, MAFG, SETD5, MEAK7, MYO9B, RBM33, SLC44A5, RHPN2, TIAM2, NETO2, GBE1, HNRNPR, SGK1, TXNRD1, ARHGEF6, TACR3, LRTM1, ZC3H6,
RTN4IP1, FSD2, CLEC2D, UPK1A, MROH1, OR2AK2, SYN3, KLHL32, TRIM33, LARP6, SERPINB9, MST1, CCRL2, LRCH1, TBC1D16, MAP7D1, LOC388210, AKAP19, ZNF404, LOXL2, TNFRSF13B, SLC27A6, PLCL1, ARHGAP42, PRSS36,
TSPAN4, TMEM235, POLR3C, ATG12, C19orf18, ATP5MGL, ATP5MG, ATP7B, GTPBP1, DTHD1, REV1, CFTR, GRSF1, TMEM87A, DCST1, IDH1, TCP10L, GSTZ1, PDXK, SERPINB8, CYP27A1, DEFB121, RASL11B, PCYOX1L, MIR3064,
TPRKB, ZSWIM2, GRAP, GMPR2, LRRIQ1, TMPRSS4, HTR5A, LOC101930059, MORN5, ADAMTSL2, ALDH9A1, GARNL3, DERL1, SLC6A11, QTRT1, SLC25A41, TRIM49C, JMJD4, IQCK, BCL9L, SORL1, RIIAD1, GINM1, SEL1L3, PLAC1,
FOXO3, RSRP1, ACADVL, SPHKAP, SMC4, SSX7, SSX5, SSX3, SSX1, ZNF383, MRPL21, CLCN2, PINX1, HMBOX1, SLC38A11, HDC, TAAR5, NXPE4, SLC6A20, TGFB1I1, FGF10, ZNF804A, TNFRSF21, PLEKHF1, SHF,
ZBTB43, KLHL25, ZFPM1, CDH2, POU2F3, FCRL4, ACACB, OTULIN, TPBG, TNKS, NCAM1, PPP5C, TIMM50, ZNF791, EID2, IPO8, EMC8, NAIP, PTF1A, ERG, SLAMF6, ZNF174, EXOG, CYP20A1, SSH1,
ARHGEF9, RPL23A, SMG1, HADHB, CBLC, FOXS1, TTC19, HTR2C, SNAPC4, ARGFX, NFIL3, CHADL, PCDH17, GNA13, GLYATL3, DUOXA1, IZUMO2, ADAMTS13, LYRM4, FH, PLA2G12A, GEM, PUS3, PMFBP1, KLHL11,
LRRC72, VCAN, MYF5, CPXM1, IL17A, SLA, RFESD, RPP38, SPRING1, NWD1, IL6ST, LIPH, TEX14, ZNF76, SPACA9, SYDE2, SLC35F6, NABP2, C11orf58, GZF1, PPP1R3D, TRAIP, IGSF9, TEFM, GGCT,
ECI2, MRPL39, NFIC, CHLSN, SEMA3F, AMDHD2, IER3, CNST, PFKFB3, GALM, DAGLA, RAB3D, PROSER3, MED21, RAB9A, SNU13, IRAK3, RHOXF1, C18orf63, NAPEPLD, VGF, KCNQ4, PCYT1B, ATG4C, EIF3F,
HS2ST1, PCARE, RABIF, AMIGO2, PYGO2, RBP7, PLRG1, MEF2A, KDM5A, ST8SIA6, ECHDC3, CDKN2A, RUFY3, SLC46A3, SLCO2B1, SOAT1, BNIP5, SSTR2, DTL, PRKAA1, DHX35, ADRA2C, NANOS3, INHBA, FRMD4B,
RNF10, LRRC38, IGSF8, SLC1A4, CAMK1G, PTGIS, ALDH7A1, ASPM, C14orf39, CHRNA1, PSMA3, HHAT, ANGPTL1, MIRLET7BHG, LPA, CADM1, TMEM245, ANKFN1, TPD52L2, CCR3, TMEM106B, KIAA0825, FAM43B, PLIN2, NRSN2,
FCSK, GDAP1L1, IRX5, MAPK8IP1, OR51B5, RAB31, BTN3A1, CDNF, SLC41A3, UNKL, CPN2, BPNT1, SPMIP5, LRRC3, ALPK1, TTLL13, PDZD11, CUL9, TSPAN2, COMMD5, MACIR, CALHM2, IL20RA, FAH, ZNF114,
PCIF1, TTC23, TMEM82, CIAO3, COPB1, SYNE3, ZNF77, C21orf91, PTGES2-DT, GALT, GNL3, ARMCX6, MEIS1, CHAD, CHRNA7, ACSL6, TAF6, DDB1, IKZF4, MRPL15, C2orf66, ALAS1, ZNF438, RNF170, ADCY1,
AS3MT, SCHIP1, ARSK, FLNC, POLR2J2, POLR2J3, POLR2J, PDIK1L, KIAA0408, TNRC6A, CIMIP2C, C1orf226, OSM, KDM1B, EDDM3B, ZNF277, PPP1R14A, RTL8B, RTL8A, RTL8C, CLIP2, AGBL3, EXTL1, USB1, LMNTD2,
G6PC1, CYB561A3, CCDC182, EDRF1, SH3GL1, PSD2, NLRP2, KCTD14, TPH2, UBE2H, KRT71, PRELID1, ICOSLG, HLA-DPB1, CEP290, TTC7A, PRTFDC1, APBA2, UEVLD, MOB3C, MOB3B, MOB3A, IP6K1, FAHD2A, TMX3,
ST6GAL2, AGPAT5, ARHGAP26, KTI12, MAGEA10, SPARC, CCDC106, ITIH3, THOP1, PGK2, MEA1, ANKRD10, TBC1D7, FBXW5, UQCC6, ATF5, SRC, PRSS38, ABHD17C, VAT1, VASH2, CADM4, ATR, JKAMP, RAP1GAP,
NEURL1, TMIGD2, LOC102723475, SLC10A2, PGF, RASGEF1A, TIMM9, ADAMTS7, NPC2, GLOD5, RETREG2, CMC4, GAA, WDR77, ETNK2, PRKD3, CARD6, RPLP0, MYH15, MSTO1, ADAMTS15, STEAP2, TSLIG3A, CBFB, DDX19A,
PTPRJ, PARM1, GAL, ZNF584, SMYD2, NOL8, EBP, RBM20, AIFM1, MRPL44, ABCA3, CBR4, GALNT13, TP53INP1, DOCK8, TRPT1, PGS1, SLC43A2, TMEM120B, COA4, ASB10, REC8, GCNT4, OR2K2, STRA6,
ALDH2, AADAC, SVEP1, C18orf54, MAGI2, SPSB3, MCOLN1, REDIC1, TMED10, DHH, ADGRE3, TBC1D15, CPSF4L, HIPK1, IL12RB2, CENPT, SIRT1, HYLS1, DPY19L3, SF3B5, NSDHL, ASAH1, LRRC3B, NME6, CLMP,
BCDIN3D, SAMD12, CHRDL2, RNF144B, CDC42EP1, NHSL2, UGCG, RET, SLC22A5, CLCN3, ASZ1, DPH3, SLC3A1, ZBTB32, GNB5, VPS29, TRIM77, RAC2, C10orf71, CFB, SACM1L, MGRN1, RASAL1, PTGES3L-AARSD1, ATP6V1G2,
ANO4, CAPN12, COPRS, TMED8, DNAH14, PCCA, TBL3, GABRR2, HRG, IL40, DGAT2L6, IL25, CCDC7, FAHD1, ABCC3, GPR158, ST3GAL1, RRP9, GFM1, ARL14, AK2, ELOVL2, CENPV, BACH2, RAP1GAP2,
HBP1, AKR1E2, APIP, GNPAT, STT3B, GDI1, MOB1A, MOB1B, BAG2, RWDD4, GMPPB, LMF1, PSMB1, DNAAF11, LHFPL1, GRTP1, SLC14A1, SLC7A6OS, LHB, RCHY1, PKD1L1, MLXIP, USP28, MECR, CCDC15,
ABHD1, MCL1, MAP3K5, COMMD2, ARL13B, ZNF697, FHIP2A, DMP1, CALB2, WNT6, KMT2B, ZNF184, DENND11, LIMCH1, RAD23A, TRMT13, SELENOP, AKAIN1, PEX13, FOS, VSTM1, NUP214, RCBTB1, INPP5A, MINDY3,
BTBD16, STX17, TMEM260, RNF25, FAM120C, TREM2, OGN, ISOC1, P2RY4, LSMEM2, P2RX5, MAML2, UCHL3, C22orf23, BMX, ZNF35, ZNF577, RPS6KA2, TIMELESS, UHRF2, PRRX2, PXYLP1, REEP5, LSM5, GIMAP1,
SP6, CFAP210, CRTC1, VN1R2, PDS5B, CMSS1, ZCCHC18, AXDND1, CORO2B, TENT5C, ECHDC2, SHISA3, ABCB4, KYNU, YWHAQ, DNAAF6, NLGN4Y, NLGN4X, GSTA5, GSTA1, GSTA2, GSTA3, ACP6, NUDT7, RSPRY1,
DYRK1B, NOL4, KATNBL1, ING4, RHOA, CDK2AP2, ERICH1, SGCZ, DECR1, F3, CHID1, ARSA, BHLHE23, KRT32, LSM10, HAUS6, PTPRF, CCDC89, GPBP1, XIRP2, BRD3, DIAPH1, ABCC9, NDUFA1, MPND,
TIMM10B, IL10RB, MFSD6L, KIF5A, GCSAML, OOSP2, EPRS1, NRDC, TCEAL2, MIS18BP1, ANKRD6, C1orf141, EMCN, IRAK2, IGFBP5, HIGD2A, ICOS, MCIDAS, ACLY, FAM170B, GNAI2, NANOS2, TGFA, TMEM168, SPTLC2,
GPR19, CAPN6, APOC1, TRMT1L, TMEM44, KRTAP24-1, CCDC171, ZNF71, TCIRG1, ARHGAP30, ZNFX1, GSTO1, ANKRD24, PDSS2, NUFIP2, INPP1, KIF5C, SP100, IFI30, HAUS2, CCIN, LIPN, NPHS1, PDRG1, GRK6
